Gene set: mRNA transport (GO:0051028)
Species: Danio rerio
Database: FishEnrichr library GO Biological Process 2018
Set type: genes annotated to a Gene Ontology biological process

Genes (26):
- thoc5 (THO complex 5)
- slbp2 (stem-loop binding protein 2)
- si:dkeyp-97b10
- nup88 (nucleoporin 88)
- thoc1 (THO complex 1)
- zgc:171310 (zgc:171310)
- thoc3 (THO complex 3)
- irag2 (inositol 1,4,5-triphosphate receptor associated 2)
- LOC103911624
- nup85 (nucleoporin 85)
- slbp (stem-loop histone mRNA binding protein)
- LOC101885828
- nxf1b (nuclear RNA export factor 1b)
- thoc2 (THO complex 2)
- LOC100001363
- LOC108179151
- LOC100538123
- LOC559538 (uncharacterized LOC559538)
- gle1 (GLE1 RNA export mediator)
- nup107 (nucleoporin 107)
- thoc7 (THO complex 7)
- LOC101882892
- nxt2 (nuclear transport factor 2-like export factor 2)
- si:dkey-17o15
- alkbh5 (alkB homolog 5, RNA demethylase)
- LOC103909472
